Organism: Homo sapiens
Source: Rat Genome Database disease ontology annotations
Evidence codes: ISS sequence or structural similarity

Genes annotated directly (1):
- BMP4 (bone morphogenetic protein 4): ISS from MouseDO

Disease: cleft palate-lateral synechia syndrome
A physical disorder that is characterized by fusion of maxilla and mandible.
Identifier: DOID:0080313
Synonyms: CPLS Syndrome; syngnathia
Parent terms: is a physical disorder; is a syndrome; is a Jaw Abnormalities; is a Mouth Abnormalities
